# Isolated Noncompaction of the Ventricular Myocardium

Organism: Homo sapiens
Source: Rat Genome Database disease ontology annotations
Evidence codes: IAGP association of genotype and phenotype; ISO sequence orthology

Rare congenital cardiomyopathies characterized by the lack of left ventricular myocardium compaction. The noncompaction results in numerous prominent trabeculations and a loose myocardial meshwork (spongy myocardium) in the LEFT VENTRICLE. Heterogeneous clinical features include diminished systolic function sometimes associated with left ventricular dilation, that presents either neonatally or progressively. Often, the RIGHT VENTRICLE is also affected. CONGESTIVE HEART FAILURE; PULMONARY EMBOLISM; and ventricular ARRHYTHMIA are commonly seen.

Genes annotated directly (4):
- LAMP2 (lysosome associated membrane protein 2): IAGP from ClinVar PMID:10972294
- LDB3 (LIM domain binding 3): IAGP from ClinVar PMID:25741868
- MYBPC3 (myosin binding protein C3): IAGP from ClinVar PMID:25741868
- NR2C2 (nuclear receptor subfamily 2 group C member 2): ISO PMID:21221781

Further genes annotated to more specific terms (44):
ACTN2, AFG2A, ALPK3, ANKRD1, CBL, CHD4, CTNNA3, DES, DMD, DSC2, DSG2, DSP, EYA4, HCN4, JPH2, JUP, LAMA4, LMNA, MIB1, MIPEP, MYH6, MYH7, MYH7B, MYLK2, NEXN,
PDGFRB, PKP2, PRDM16, RAF1, RBM20, RYR2, SCN5A, SLC39A8, TAB2, TAFAZZIN, TBX19, TBX20, TMEM43, TNNC1, TNNT2, TPM1, TTN, VCL, YWHAE

Identifier: DOID:9000596
Synonyms: Isolated Noncompaction of the Left Ventricular Myocardium, X-Linked; Isolated Non-compaction of the Ventricular Myocardium; Noncompaction of the Left Ventricular Myocardium, Autosomal Dominant
Parent terms: is a X-linked monogenic disease; is a endocardial fibroelastosis; is a congenital heart disease; is a Multiple Abnormalities
Child terms with annotated genes: left ventricular noncompaction (46)
